MP_ABNORMAL_PERIORBITAL_REGION_MORPHOLOGY
Mus musculus, MSigDB 2026.2.Mm, Mammalian Phenotype Ontology

any structural anomaly of the region around the eye socket

Exact source: MP:0030038

Members (10):
- Neu1 (neuraminidase 1)
- Nfkbiz (nuclear factor of kappa light polypeptide gene enhancer in B cells inhibitor, zeta)
- Pitx2 (paired-like homeodomain transcription factor 2)
- Nfatc3 (nuclear factor of activated T cells, cytoplasmic, calcineurin dependent 3)
- Chd7 (chromodomain helicase DNA binding protein 7)
- Trp73 (transformation related protein 73)
- Ptpn14 (protein tyrosine phosphatase, non-receptor type 14)
- Foxc2 (forkhead box C2)
- Gtf2ird1 (general transcription factor II I repeat domain-containing 1)
- Rad23b (RAD23 homolog B, nucleotide excision repair protein)
